Organism: Homo sapiens
Source: DSigDB
Evidence: ChEMBL activity

Targets (1):
- NPC1 (NPC intracellular cholesterol transporter 1)

Compound: 25-Hydroxycholesterol
